Organism: Arabidopsis thaliana
Source: Gene Ontology annotations
Aspect: biological process
Evidence codes: IEA electronic annotation; IEP expression pattern; IMP mutant phenotype; TAS traceable author statement

Genes annotated directly (69):
- AT3G63210 (mediator of aba-regulated dormancy protein (DUF581)): involved in, IEP PMID:26442059
- ASN1 (glutamine-dependent asparagine synthase 1): acts upstream of or within, IEP PMID:16463203
- ATHB13 (Homeobox-leucine zipper protein family): acts upstream of or within, IMP PMID:11292072
- SCP2 (sterol carrier protein 2): involved in, IEP PMID:18687588
- AT4G01000 (Ubiquitin-like superfamily protein): involved in, IEP PMID:38558017
- BCE2 (2-oxoacid dehydrogenases acyltransferase family protein): involved in, IEP PMID:10681595; IEP PMID:11418132
- MYB60 (myb domain protein 60): involved in, IEP PMID:21637967
- ADH1 (alcohol dehydrogenase 1): involved in, IEP PMID:18441225
- AT2G23440 (uncharacterized protein): involved in, IMP PMID:24179096
- GAPA (glyceraldehyde 3-phosphate dehydrogenase A subunit): acts upstream of or within, IEP PMID:15533878
- HHP4 (heptahelical protein 4): acts upstream of or within, IEP PMID:16263907 | involved in, IEA
- AT1G22160 (senescence-associated family protein (DUF581)): involved in, IEP PMID:26442059
- TMT1 (tonoplast monosaccharide transporter1): involved in, IEP PMID:17158605
- ATAF2 (NAC (No Apical Meristem) domain transcriptional regulator superfamily protein): acts upstream of or within, IEP PMID:16115070
- AT1G53903 (linoleate 9S-lipoxygenase-4 protein, putative (DUF581)): involved in, IEP PMID:26442059
- TIF3H1 (translation initiation factor 3 subunit H1): involved in, IMP PMID:15548739
- KEA1 (K+ efflux antiporter 1): acts upstream of or within positive effect, IMP PMID:35193734 | involved in, IEA
- GAPC1 (glyceraldehyde-3-phosphate dehydrogenase C subunit 1): acts upstream of or within, IEP PMID:8278495
- AT5G47060 (hypothetical protein (DUF581)): involved in, IEP PMID:26442059
- HSI2 (B3 domain-containing transcription repressor VAL1): acts upstream of or within, TAS PMID:15894743
- TMT2 (tonoplast monosaccharide transporter2): involved in, IEP PMID:17158605
- SWEET16 (Nodulin MtN3 family protein): involved in, IEP PMID:24028846
- GAPB (glyceraldehyde-3-phosphate dehydrogenase B subunit): acts upstream of or within, IEP PMID:15533878
- SUS1: involved in, IEP PMID:10567234; IEP PMID:14739263
- AT5G41670 (6-phosphogluconate dehydrogenase family protein): acts upstream of or within, IEP PMID:16463203
- GBF6 (G-box binding factor 6): acts upstream of or within, IEP PMID:9721683
- ACR11 (uridylyltransferase-like protein): acts upstream of or within, IEP PMID:21861936
- TFL1 (PEBP (phosphatidylethanolamine-binding protein) family protein): acts upstream of or within, IMP PMID:11553753
- CTR1 (Protein kinase superfamily protein): acts upstream of or within, IMP PMID:11162499
- TFL2 (uncharacterized protein): involved in, IEP PMID:38558017
- PUM23 (pumilio 23): acts upstream of or within, IEP PMID:21143677
- CP12-1 (CP12 domain-containing protein 1): involved in, IEP PMID:15533878
- AT1G21400 (thiamine diphosphate-binding fold (THDP-binding) superfamily protein): involved in, IEP PMID:11418132
- WRI1 (Integrase-type DNA-binding superfamily protein): acts upstream of or within, IEP PMID:15753106
- AT3G46430 (ATP synthase): involved in, IEP PMID:15829605
- PWP2 (periodic tryptophan protein 2): involved in, IEP PMID:23185391
- OEP16-1 (outer plastid envelope protein 16-1): acts upstream of or within, IEP PMID:16463203
- GLB1 (nitrogen regulatory P-II-like protein): acts upstream of or within, IEP PMID:9811909
- AT5G20700 (senescence-associated family protein, putative (DUF581)): involved in, IEP PMID:26442059
- ANK6 (Ankyrin repeat family protein): involved in, IMP PMID:21395597
- CYCD4;1 (CYCLIN D4;1): acts upstream of or within, IEP PMID:10420643
- DIN4 (Transketolase family protein): involved in, IEP PMID:10681595
- DIN9 (Mannose-6-phosphate isomerase, type I): involved in, IEP PMID:11080291; IEP PMID:11240919
- ABI4 (Integrase-type DNA-binding superfamily protein): acts upstream of or within, IEP PMID:9418043
- GASA6 (Gibberellin-regulated family protein): acts upstream of or within, IEP PMID:16463203
- CYCD3;1 (CYCLIN D3;1): acts upstream of or within, IEP PMID:10848578
- GLU1 (glutamate synthase 1): involved in, IEP PMID:9596633
- HHP1 (heptahelical transmembrane protein1): acts upstream of or within, IEP PMID:16263907 | involved in, IEA
- CYCD2;1 (Cyclin D2;1): acts upstream of or within, IEP PMID:10848578
- EIF2 (eukaryotic translation initiation factor 2): involved in, IMP PMID:20444226
- AT1G19200 (cyclin-dependent kinase, putative (DUF581)): involved in, IEP PMID:26442059
- KEA2 (K+ efflux antiporter 2): acts upstream of or within positive effect, IMP PMID:35193734 | involved in, IEA
- HHP2 (heptahelical transmembrane protein2): acts upstream of or within, IEP PMID:16263907 | involved in, IEA
- AT4G39795 (hypothetical protein (DUF581)): involved in, IEP PMID:26442059
- GPT2 (glucose-6-phosphate/phosphate translocator 2): acts upstream of or within, IEP PMID:16463203
- AT5G08660 (D-lactate dehydrogenase (DUF668)): involved in, IEP PMID:25062973
- AT1G53885 (linoleate 9S-lipoxygenase-4 protein, putative (DUF581)): involved in, IEP PMID:26442059
- DYL1 (dormancy-associated protein-like 1): acts upstream of or within, IEP PMID:16463203
- AT1G62480 (Vacuolar calcium-binding protein-like protein): acts upstream of negative effect, IEP PMID:17145720
- CP12-2 (CP12 domain-containing protein 2): acts upstream of or within, IEP PMID:15533878
- HHP5 (heptahelical protein 5): acts upstream of or within, IEP PMID:16263907 | involved in, IEA
- AT1G20950 (Phosphofructokinase family protein): acts upstream of or within, IEP PMID:16463203
- RPN10 (regulatory particle non-ATPase 10): acts upstream of or within, IMP PMID:12671091
- AT3G22550 (NAD(P)H-quinone oxidoreductase subunit, putative (DUF581)): involved in, IEP PMID:26442059
- NANA (Eukaryotic aspartyl protease family protein): involved in, IEP PMID:22987884
- AT4G37220 (Cold acclimation protein WCOR413 family): acts upstream of or within, IEP PMID:16463203
- AT4G17670 (senescence-associated family protein (DUF581)): involved in, IEP PMID:26442059
- SAG12 (senescence-associated gene 12): involved in, IEP PMID:10579486
- HHP3 (heptahelical protein 3): acts upstream of or within, IEP PMID:16263907 | involved in, IEA

Genes annotated directly: involved in, IEA (4):
AT2G40710, AT4G38290, AT5G47390, ORC3

Further genes annotated to more specific terms (11):
- ABCI21 (P-loop containing nucleoside triphosphate hydrolases superfamily protein)
- AT5G10020 (Leucine-rich receptor-like protein kinase family protein)
- CSD1 (copper/zinc superoxide dismutase 1)
- CSD2 (copper/zinc superoxide dismutase 2)
- ELO1 (Paxneb protein-like protein)
- HK3 (histidine kinase 3)
- PAP1
- SBE2.1 (starch branching enzyme 2.1)
- SBE2.2 (starch branching enzyme 2.2)
- TOR (target of rapamycin)
- WOL (CHASE domain containing histidine kinase protein)

GO term: response to sucrose
Any process that results in a change in state or activity of a cell or an organism (in terms of movement, secretion, enzyme production, gene expression, etc.) as a result of a sucrose stimulus.
Identifier: GO:0009744
Synonyms: response to sucrose stimulus
Parent terms: is a response to disaccharide
Child terms with annotated genes: cellular response to sucrose stimulus (11)
